# mirror movements 1

Organism: Rattus norvegicus
Source: Alliance of Genome Resources disease annotations
Evidence codes: IEA electronic annotation

A congenital mirror movement disorder characterized by mirror movements and/or agenesis of the corpus callosum that has material basis in heterozygous mutation in the DCC gene on chromosome 18q21, with incomplete penetrance.

Associated genes (1):
- Dcc (DCC netrin 1 receptor): implicated via orthology, IEA based on DCC (Hsa)

Identifier: DOID:0070636
Synonyms: BIMANUAL SYNERGIA; congenital mirror movements; DEVELOPMENTAL SPLIT BRAIN SYNDROME; MIRROR MOVEMENTS 1 AND/OR AGENESIS OF THE CORPUS CALLOSUM; MRMV1
Parent terms: is a autosomal dominant disease; is a congenital mirror movement disorder; is a Dyskinesias
